# Common variable immunodeficiency phenotype due to homozygous TACI deficiency

Organism: Homo sapiens
Source: Orphanet rare diseases and associated genes

Associated genes (1):
- TNFRSF13B (TNF receptor superfamily member 13B): disease-causing germline mutation(s), PMID:16007086

Identifier: ORPHA:696907
Parent terms: is a Common variable immunodeficiency phenotype due to germinal monogenic mutation
